Organism: Homo sapiens
Source: Enrichr library Orphanet Augmented 2021
Set type: genes associated with a disease
Resource: http://www.orphadata.org/

Genes (101):
- ACTL6A (actin like 6A)
- ARHGAP11A (Rho GTPase activating protein 11A)
- ASF1B (anti-silencing function 1B histone chaperone)
- AURKA (aurora kinase A)
- AURKB (aurora kinase B)
- BCL2L12 (BCL2 like 12)
- BORA (BORA aurora kinase A activator)
- BUB1 (BUB1 mitotic checkpoint serine/threonine kinase)
- CCNA2 (cyclin A2)
- CCNB1 (cyclin B1)
- CCNB2 (cyclin B2)
- CDC45 (cell division cycle 45)
- CDCA2 (cell division cycle associated 2)
- CDCA4 (cell division cycle associated 4)
- CDCA5 (cell division cycle associated 5)
- CDCA8 (cell division cycle associated 8)
- CDK1 (cyclin dependent kinase 1)
- CDK2 (cyclin dependent kinase 2)
- CENPA (centromere protein A)
- CENPH (centromere protein H)
- CENPQ (centromere protein Q)
- CENPU (centromere protein U)
- CENPW (centromere protein W)
- CEP55 (centrosomal protein 55)
- CKAP2 (cytoskeleton associated protein 2)
- CKS1B (CDC28 protein kinase regulatory subunit 1B)
- CKS2 (CDC28 protein kinase regulatory subunit 2)
- CPSF3 (cleavage and polyadenylation specific factor 3)
- DBF4 (DBF4-CDC7 kinase regulatory subunit)
- DDIAS (DNA damage induced apoptosis suppressor)
- DEPDC1B (DEP domain containing 1B)
- DSN1 (DSN1 component of MIS12 kinetochore complex)
- DTL (denticleless E3 ubiquitin protein ligase adapter)
- EME1 (essential meiotic structure-specific endonuclease 1)
- EXO1 (exonuclease 1)
- FANCI (FA complementation group I)
- FBXO5 (F-box protein 5)
- GINS2 (GINS complex subunit 2)
- GMNN (geminin DNA replication inhibitor)
- H2AZ1 (H2A.Z variant histone 1)
- HASPIN (histone H3 associated protein kinase)
- HAUS1 (HAUS augmin like complex subunit 1)
- HMMR (hyaluronan mediated motility receptor)
- HNRNPF (heterogeneous nuclear ribonucleoprotein F)
- KIF11 (kinesin family member 11)
- KIF22 (kinesin family member 22)
- KIF2C (kinesin family member 2C)
- KNSTRN (kinetochore localized astrin (SPAG5) binding protein)
- LRR1 (leucine rich repeat protein 1)
- MASTL (microtubule associated serine/threonine kinase like)
- MCM2 (minichromosome maintenance complex component 2)
- MCM3 (minichromosome maintenance complex component 3)
- MCM5 (minichromosome maintenance complex component 5)
- MCM6 (minichromosome maintenance complex component 6)
- MELK (maternal embryonic leucine zipper kinase)
- MGME1 (mitochondrial genome maintenance exonuclease 1)
- MIS18A (MIS18 kinetochore protein A)
- MTFR2 (mitochondrial fission regulator 2)
- MYBL2 (MYB proto-oncogene like 2)
- NCAPD2 (non-SMC condensin I complex subunit D2)
- NCAPG (non-SMC condensin I complex subunit G)
- NCAPH (non-SMC condensin I complex subunit H)
- NDC1 (NDC1 transmembrane nucleoporin)
- NIP7 (nucleolar pre-rRNA processing protein NIP7)
- NUF2 (NUF2 component of NDC80 kinetochore complex)
- NUP37 (nucleoporin 37)
- NUSAP1 (nucleolar and spindle associated protein 1)
- OIP5 (Opa interacting protein 5)
- ORC1 (origin recognition complex subunit 1)
- PARPBP (PARP1 binding protein)
- PCNA (proliferating cell nuclear antigen)
- PLK4 (polo like kinase 4)
- POC1A (POC1 centriolar protein A)
- PRIM1 (DNA primase subunit 1)
- PTTG1 (PTTG1 regulator of sister chromatid separation, securin)
- RAD51AP1 (RAD51 associated protein 1)
- RCC1 (regulator of chromosome condensation 1)
- RFC2 (replication factor C subunit 2)
- RFC3 (replication factor C subunit 3)
- RFC4 (replication factor C subunit 4)
- RFWD3 (ring finger and WD repeat domain 3)
- RMI2 (RecQ mediated genome instability 2)
- RRM2 (ribonucleotide reductase regulatory subunit M2)
- SAAL1 (serum amyloid A like 1)
- SF3B6 (splicing factor 3b subunit 6)
- SGO1 (shugoshin 1)
- SKA3 (spindle and kinetochore associated complex subunit 3)
- SMC4 (structural maintenance of chromosomes 4)
- SNRPB (small nuclear ribonucleoprotein polypeptides B and B1)
- TACC3 (transforming acidic coiled-coil containing protein 3)
- TCF19 (transcription factor 19)
- TIMCC (TIM double twin CX3C motif chaperone)
- TIMELESS (timeless circadian regulator)
- TK1 (thymidine kinase 1)
- TOP2A (DNA topoisomerase II alpha)
- TPX2 (TPX2 microtubule nucleation factor)
- TTK (TTK protein kinase)
- UBE2C (ubiquitin conjugating enzyme E2 C)
- USP39 (ubiquitin specific peptidase 39)
- ZWILCH (zwilch kinetochore protein)
- ZWINT (ZW10 interacting kinetochore protein)

Gene set: Progressive external ophthalmoplegia-myopathy-emaciation syndrome ORPHA:352447
